Epidemic Diarrhea
Homo sapiens, Harmonizome dataset DisGeNET Gene-Disease Associations

Link: https://www.disgenet.org/browser/0/1/0/C0277527
Set type: disease
Association: gene-disease associations curated from genetic association studies
Measurement: genetic association by data aggregation from genome-wide association and other genetic association studies

Genes (17):
- VCAM1 (vascular cell adhesion molecule 1)
- EGFR (epidermal growth factor receptor)
- LTBR (lymphotoxin beta receptor)
- STAT3 (signal transducer and activator of transcription 3)
- CXCL8 (C-X-C motif chemokine ligand 8)
- IL6 (interleukin 6)
- ANPEP (alanyl aminopeptidase, membrane)
- VTN (vitronectin)
- IL22 (interleukin 22)
- ADAM17 (ADAM metallopeptidase domain 17)
- IFNA13 (interferon alpha 13)
- TP53 (tumor protein p53)
- TRAT1 (T cell receptor associated transmembrane adaptor 1)
- IFNA1 (interferon alpha 1)
- HNRNPA1 (heterogeneous nuclear ribonucleoprotein A1)
- CDSN (corneodesmosin)
- OCLN (occludin)
